Organism: Danio rerio
Source: ZFIN single-gene phenotypes, by affected structure or process
Aspect: biological process

Genes whose perturbation gives this phenotype (3):
- rab11ba (RAB11B, member RAS oncogene family, a): (disrupted) rab11ba<zju234/zju234> ZDB-PUB-201020-24
- ptprb (protein tyrosine phosphatase receptor type b): (disrupted) AB + MO2-ptprb ZDB-PUB-121221-13; (disrupted) AB + MO3-ptprb + MO4-tp53 ZDB-PUB-121221-13
- rab11a (RAB11a, member RAS oncogene family): (disrupted) rab11a<zju233/zju233> ZDB-PUB-201020-24

Phenotype: adherens junction assembly
The aggregation, arrangement and bonding together of a set of components to form an adherens junction. An adherens junction is a cell-cell junction composed of the epithelial cadherin-catenin complex at which the cytoplasmic face of the plasma membrane is attached to actin filaments.
Identifier: GO:0034333
Synonyms: adherens junction formation
Parent terms: is a cell-cell junction assembly; is a adherens junction organization
